Organism: Homo sapiens
Source: Harmonizome dataset GeneSigDB Published Gene Signatures
Set type: PubMedID
Association: gene-PubMedID associations by PubMedID of publication reporting gene signature
Measurement: association by data aggregation

Genes (61):
ABL1 ALDH1A1 AOX1 BLK CCNA1 CCND2 CD2AP CD52 CRYM DAD1 DIAPH2 DPYSL3 E2F2 E2F5 FAM30A FAT1 FGF9 FUT4 FYN GAB1 HLA-A HLA-C HLA-DOA HLA-DPA1 HLA-DPB1
HOXA10 HOXA5 HOXA9 IFITM1 IRAG2 ITGA6 KANK1 LAMA5 LGALS1 MEIS1 MERTK MTCL1 MTCL2 NCBP2 NID2 NPTX2 OPTN PALLD PBX1 PKM PPM1H PRKCZ PROM1 PRSS12 PSAP
RHOBTB3 SCCPDH SLAMF1 SOCS2 TBC1D8 TMSB15A TNK2 TRIB2 VLDLR YES1 ZEB1

Gene set: 16243790-Table2
Study: PMID:16243790
Link: http://genesigdb.org/genesigdb/signaturedetail.jsp?signatureId=16243790-Table2
